# Immunosuppression

Organism: Homo sapiens
Source: Enrichr library DisGeNET
Set type: genes associated with a disease
Resource: https://www.disgenet.org

Genes (17):
ACAD8, CD274, CSF2, CSF3, EBI3, IGH, IGHV3-69-1, IGHV3OR16-7, IL10, IL5, LOC102723407, LOC102724971, PRRT2, PSME3, TLR4, VEGFA, VSIR
